Organism: Macaca mulatta
Source: Gene Ontology annotations
Aspect: biological process
Evidence codes: IEA electronic annotation; ISS sequence or structural similarity

Genes annotated directly (2):
- SOD1 (superoxide dismutase 1): involved in, IEA; ISS
- PLA2R1 (phospholipase A2 receptor 1): involved in, IEA; ISS

Genes annotated directly: involved in, IEA (13):
- CYB5R4 (cytochrome b5 reductase 4)
- DRD5 (dopamine receptor D5)
- IFI6 (interferon alpha inducible protein 6)
- NCF1 (neutrophil cytosolic factor 1)
- NDUFS3 (NADH:ubiquinone oxidoreductase core subunit S3)
- NDUFS4 (NADH:ubiquinone oxidoreductase subunit S4)
- NNT (nicotinamide nucleotide transhydrogenase)
- NOX4 (NADPH oxidase 4)
- PDGFB (platelet derived growth factor subunit B)
- PREX1 (phosphatidylinositol-3,4,5-trisphosphate dependent Rac exchange factor 1)
- SESN1 (sestrin 1)
- SESN2 (sestrin 2)
- UCP2 (uncoupling protein 2)

Further genes annotated to more specific terms (46):
- A0A5F8AKU6
- ACOX1 (acyl-CoA oxidase 1)
- APOA4 (apolipoprotein A4)
- CAT (catalase)
- CCS (copper chaperone for superoxide dismutase)
- CYBA (cytochrome b-245 alpha chain)
- CYBB (cytochrome b-245 beta chain)
- CYGB (cytoglobin)
- DUOX1 (dual oxidase 1)
- DUOX2 (dual oxidase 2)
- DUOXA1 (dual oxidase maturation factor 1)
- DUOXA2 (dual oxidase maturation factor 2)
- GPX1 (glutathione peroxidase 1)
- GPX3 (glutathione peroxidase 3)
- HAO1 (hydroxyacid oxidase 1)
- HAO2 (hydroxyacid oxidase 2)
- INAVA (innate immunity activator)
- MB (myoglobin)
- MPO (myeloperoxidase)
- MT3 (metallothionein 3)
- NCF2 (neutrophil cytosolic factor 2)
- NCF4 (neutrophil cytosolic factor 4)
- NOS3 (nitric oxide synthase 3)
- NOX1 (NADPH oxidase 1)
- NOX3 (NADPH oxidase 3)
- NOX5 (NADPH oxidase 5)
- NOXA1 (NADPH oxidase activator 1)
- NOXO1 (NADPH oxidase organizer 1)
- NQO1 (NAD(P)H quinone dehydrogenase 1)
- NRROS
- PARK7 (Parkinsonism associated deglycase)
- PRDX1 (peroxiredoxin 1)
- PRDX2 (peroxiredoxin 2)
- PRDX3 (peroxiredoxin 3)
- PRDX4 (peroxiredoxin 4)
- PRDX5 (peroxiredoxin 5)
- PRG3 (proteoglycan 3, pro eosinophil major basic protein 2)
- PXDN (peroxidasin)
- RAC2 (Rac family small GTPase 2)
- SH3PXD2A (SH3 and PX domains 2A)
- SH3PXD2B (SH3 and PX domains 2B)
- SLC1A1 (solute carrier family 1 member 1)
- SOD2 (superoxide dismutase 2)
- SOD3 (superoxide dismutase 3)
- TAFA4 (TAFA chemokine like family member 4)
- TP53I3 (tumor protein p53 inducible protein 3)

GO term: reactive oxygen species metabolic process
The chemical reactions and pathways involving a reactive oxygen species, any molecules or ions formed by the incomplete one-electron reduction of oxygen. They contribute to the microbicidal activity of phagocytes, regulation of signal transduction and gene expression, and the oxidative damage to biopolymers.
Identifier: GO:0072593
Synonyms: reactive oxygen species metabolism; ROS metabolic process
Parent terms: is a metabolic process
Child terms with annotated genes: superoxide metabolic process (35); hydrogen peroxide metabolic process (22); reactive oxygen species biosynthetic process (10)
